Organism: Mus musculus
Source: Rat Genome Database disease ontology annotations
Evidence codes: IAGP association of genotype and phenotype; ISO sequence orthology

Genes annotated directly (1):
- Gan: IAGP from MouseDO; ISO from OMIM; ISO from ClinVar PMID:11062483

Disease: giant axonal neuropathy 1
An axonal neuopathy that is characterized by progressive motor and sensitive peripheral, central nervous system neuropathy, with axonal loss and giant axonal swellings filled with neurofilaments, and has material basis in autosomal recessive inheritance of homozygous or compound heterozygous mutation in the gigaxonin (GAN) gene on chromosome 16q23.
Identifier: DOID:0090068
Synonyms: GAN1; giant axonal neuropathy 1 (GAN1); giant axonal neuropathy 1, autosomal recessive; giant axonal neuropathy, autosomal recessive
Parent terms: is a autosomal recessive disease; is a Giant Axonal Neuropathy
